Organism: Arabidopsis thaliana
Source: Gene Ontology annotations
Aspect: biological process
Evidence codes: IBA biological aspect of ancestor; IDA direct assay; IEA electronic annotation; IMP mutant phenotype

Genes annotated directly (13):
- MDA1: involved in, IDA PMID:31128276
- PTAC14: involved in, IMP PMID:22010110; IBA
- PTAC6: acts upstream of or within, IMP PMID:16326926 | involved in, IDA PMID:31128276; IBA
- PTAC2: acts upstream of or within, IMP PMID:16326926 | involved in, IBA
- RFC3: acts upstream of or within, IMP PMID:29367414
- PTAC5: involved in, IMP PMID:23922206
- DG1 (Tetratricopeptide repeat (TPR)-like superfamily protein): involved in, IMP PMID:20626654
- emb2738 (GTP-binding family protein): acts upstream of or within, IMP PMID:28675462
- BSM: acts upstream of or within, IMP PMID:21464319
- FLN2 (fructokinase-like protein): acts upstream of or within, IMP PMID:22770232 | involved in, IMP PMID:24019900; IBA; IEA
- FLN1 (fructokinase-like 1): acts upstream of or within, IMP PMID:22770232 | involved in, IBA; IEA
- PTAC12: acts upstream of or within, IMP PMID:16326926 | involved in, IBA
- PTAC7: involved in, IMP PMID:23082802; IEA; IBA

Further genes annotated to more specific terms (3):
- CFM3B (CRM family member 3B)
- KEA1 (K+ efflux antiporter 1)
- KEA2 (K+ efflux antiporter 2)

GO term: plastid transcription
The synthesis of RNA from a plastid DNA template, usually by a specific plastid RNA polymerase.
Identifier: GO:0042793
Synonyms: transcription from plastid promoter
Parent terms: is a DNA-templated transcription
Child terms with annotated genes: plastid rRNA transcription (5)
